Organism: Mus musculus
Source: Mouse Genome Informatics, Mammalian Phenotype annotations of single-gene genotypes

Genes whose perturbation gives this phenotype (1):
- Rab33b (RAB33B, member RAS oncogene family): Rab33b<em1Rmr>/Rab33b<+> PMID:37359363

Phenotype: increased femur stiffness
increase in material stiffness (N/mm) during elastic deformation in the femur
Identifier: MP:0013637
Parent terms: is a increased bone stiffness
